# Epl

Organism: Caenorhabditis elegans
Source: WormBase anatomy annotations

embryonic cell

Genes expressed here (15):
- B0228.7 (S-methyl-5'-thioadenosine phosphorylase): uncertain, WBPaper00002318
- hcp-3 (Histone H3-like centromeric protein hcp-3): uncertain, WBPaper00005281
- rsks-1 (Ribosomal protein S6 kinase beta): WBPaper00005281
- hlh-2 (Helix-loop-helix protein hlh-2): WBPaper00002826
- F22B7.9 (uncharacterized protein): WBPaper00002318
- ceh-13 (Homeobox protein ceh-13): WBPaper00002941; WBPaper00003508
- pha-4 (Defective pharyngeal development protein 4): WBPaper00003134
- F53H8.3 (Major facilitator superfamily (MFS) profile domain-containing protein): WBPaper00005281
- tbx-9 (T-box transcription factor tbx-9): WBPaper00024194
- srh-2 (G protein-coupled receptor;Serpentine Receptor, class H): uncertain, WBPaper00002197
- tbx-8 (T-box transcription factor tbx-8): WBPaper00024194
- elt-2 (Transcription factor elt-2): WBPaper00003129
- smp-1 (Sema domain-containing protein;Semaphorin-1A): WBPaper00005258
- unc-32 (V-type proton ATPase 116 kDa subunit a 1): WBPaper00002318
- med-1 (GATA-type domain-containing protein): WBPaper00004636

Genes expressed here: WBPaper00040986 (24):
B0310.2, die-1, dve-1, egl-27, elt-7, end-3, F16B12.6, F38C2.7, hmg-11, hsp-3, lin-13, mep-1, mml-1, nhr-57, nhr-69, nob-1, ref-1, sdc-2, sdz-28, sea-1, skr-8, tbx-11, tps-2, ZK185.1

Identifier: WBbt:0006000
Parent terms: is a E lineage cell; is a embryonic cell
